GO0040015 negative regulation of multicellular organism growth
Homo sapiens, miEAA, miRWalk GO mature

microRNAs (24):
hsa-let-7b-5p, hsa-miR-100-5p, hsa-miR-1226-3p, hsa-miR-124-3p, hsa-miR-1270, hsa-miR-192-5p, hsa-miR-197-3p, hsa-miR-21-5p, hsa-miR-212-3p, hsa-miR-215-5p, hsa-miR-22-3p, hsa-miR-26b-5p, hsa-miR-299-3p, hsa-miR-375-3p, hsa-miR-506-3p, hsa-miR-522-3p, hsa-miR-559, hsa-miR-589-5p, hsa-miR-620, hsa-miR-624-3p, hsa-miR-642a-5p, hsa-miR-92a-3p, hsa-miR-935, hsa-miR-99b-3p
